Organism: Homo sapiens
Source: DISEASES (Jensen lab), knowledge channel; confidence from 1 to 5

Genes annotated directly (2):
- SNCAIP (synuclein alpha interacting protein): confidence 4, AmyCo; UniProtKB-KW
- SNCA (synuclein alpha): confidence 4, AmyCo; UniProtKB-KW | confidence 5, MedlinePlus

Genes annotated directly: confidence 5, MedlinePlus (10):
- BTBD9 (BTB domain containing 9)
- CHRNA4 (cholinergic receptor nicotinic alpha 4 subunit)
- DEPDC5 (DEP domain containing 5, GATOR1 subcomplex subunit)
- KCNA1 (potassium voltage-gated channel subfamily A member 1)
- MAP2K5 (mitogen-activated protein kinase kinase 5)
- MEIS1 (Meis homeobox 1)
- PANK2 (pantothenate kinase 2)
- PTPRD (protein tyrosine phosphatase receptor type D)
- SKOR1 (SKI family transcriptional corepressor 1)
- TOX3 (TOX high mobility group box family member 3)

Genes annotated directly: confidence 4, UniProtKB-KW (60):
- RAB32 (RAB32, member RAS oncogene family)
- ATP5MC3 (ATP synthase membrane subunit c locus 3)
- VPS11 (VPS11 core subunit of CORVET and HOPS complexes)
- KCNA4 (potassium voltage-gated channel subfamily A member 4)
- MECR (mitochondrial trans-2-enoyl-CoA reductase)
- VPS13C (vacuolar protein sorting 13 homolog C)
- CIZ1 (CDKN1A interacting zinc finger protein 1)
- TRPM7 (transient receptor potential cation channel subfamily M member 7)
- ACTB (actin beta)
- TIMM8A (translocase of inner mitochondrial membrane 8A)
- SLC30A10 (solute carrier family 30 member 10)
- COQ2 (coenzyme Q2, polyprenyltransferase)
- CHCHD2 (coiled-coil-helix-coiled-coil-helix domain containing 2)
- PSAP (prosaposin)
- PTRHD1 (peptidyl-tRNA hydrolase domain containing 1)
- NR4A2 (nuclear receptor subfamily 4 group A member 2)
- AOPEP (aminopeptidase O (putative))
- MT-ND6 (mitochondrially encoded NADH dehydrogenase 6)
- SYNJ1 (synaptojanin 1)
- ACBD6 (acyl-CoA binding domain containing 6)
- DNAJC13 (DnaJ heat shock protein family (Hsp40) member C13)
- DRD5 (dopamine receptor D5)
- VPS16 (VPS16 core subunit of CORVET and HOPS complexes)
- NUP54 (nucleoporin 54)
- BCAP31 (B cell receptor associated protein 31)
- TMEM230 (transmembrane protein 230)
- SHQ1 (SHQ1, H/ACA ribonucleoprotein assembly factor)
- HTRA2 (HtrA serine peptidase 2)
- TOR1A (torsin family 1 member A)
- SLC18A2 (solute carrier family 18 member A2)
- GSX2 (GS homeobox 2)
- FBXO7 (F-box protein 7)
- DNAJC6 (DnaJ heat shock protein family (Hsp40) member C6)
- TMEM175 (transmembrane protein 175)
- PTPA (protein phosphatase 2 phosphatase activator)
- KCTD17 (potassium channel tetramerization domain containing 17)
- TMEM151A (transmembrane protein 151A)
- GIGYF2 (GRB10 interacting GYF protein 2)
- EIF4G1 (eukaryotic translation initiation factor 4 gamma 1)
- COL6A3 (collagen type VI alpha 3 chain)
- GNAL (G protein subunit alpha L)
- UQCRC1 (ubiquinol-cytochrome c reductase core protein 1)
- EIF2AK2 (eukaryotic translation initiation factor 2 alpha kinase 2)
- KMT2B (lysine methyltransferase 2B)
- ATXN2 (ataxin 2)
- FITM2 (fat storage inducing transmembrane protein 2)
- SLC39A14 (solute carrier family 39 member 14)
- ANO3 (anoctamin 3)
- PLA2G6 (phospholipase A2 group VI)
- ATP6AP2 (ATPase H+ transporting accessory protein 2)
- RAB39B (RAB39B, member RAS oncogene family)
- MT-ND4 (mitochondrially encoded NADH dehydrogenase 4)
- DCTN1 (dynactin subunit 1)
- WARS2 (tryptophanyl tRNA synthetase 2, mitochondrial)
- HPCA (hippocalcin)
- TUBB4A (tubulin beta 4A class IVa)
- SGCE (sarcoglycan epsilon)
- SLC6A3 (solute carrier family 6 member 3)
- TSPOAP1 (TSPO associated protein 1)
- KCNN2 (potassium calcium-activated channel subfamily N member 2)

Genes annotated directly: confidence 5, MedlinePlus | confidence 4, UniProtKB-KW (19):
- PRRT2 (proline rich transmembrane protein 2)
- PARK7 (Parkinsonism associated deglycase)
- ATP1A3 (ATPase Na+/K+ transporting subunit alpha 3)
- GCH1 (GTP cyclohydrolase 1)
- PNKD (PNKD metallo-beta-lactamase domain containing)
- LRRK2 (leucine rich repeat kinase 2)
- ATP13A2 (ATPase cation transporting 13A2)
- PRKRA (protein activator of interferon induced protein kinase EIF2AK2)
- MAPT (microtubule associated protein tau)
- SPR (sepiapterin reductase)
- SLC2A1 (solute carrier family 2 member 1)
- VPS35 (VPS35 retromer complex component)
- GBA1 (glucosylceramidase beta 1)
- PRKN (parkin RBR E3 ubiquitin protein ligase)
- TH (tyrosine hydroxylase)
- UCHL1 (ubiquitin C-terminal hydrolase L1)
- THAP1 (THAP domain containing 1)
- PINK1 (PTEN induced kinase 1)
- TAF1 (TATA-box binding protein associated factor 1)

Genes annotated directly: confidence 4, AmyCo (6):
MAP1B, YWHAE, YWHAG, AGRN, YWHAZ, YWHAQ

Term: ICD10:G2
